Disease: Parkinson's disease 17
Species: Danio rerio
Database: Alliance of Genome Resources disease annotations
Description: A late-onset Parkinson disease that has material basis in heterozygous mutation in the VPS35 gene on chromosome 16q13.
Identifier: DOID:0060897
Synonyms: autosomal dominant Parkinson disease 17; PARK17; Parkinson disease 17; VPS35-RELATED CONDITION
Parent terms: is a autosomal dominant disease; is a late onset Parkinson's disease
Evidence codes: IEA electronic annotation

Associated genes (1):
- vps35 (VPS35 retromer complex component): implicated via orthology, IEA based on VPS35 (Hsa)
